GO term: neutral amino acid transport
Species: Gallus gallus
Database: Gene Ontology annotations
Description: The directed movement of neutral amino acids, amino acids with no net charge, into, out of or within a cell, or between cells, by means of some agent such as a transporter or pore.
Identifier: GO:0015804
Parent terms: is a amino acid transport
Child terms with annotated genes: beta-alanine transport (2); asparagine transport (1); L-glutamine transport (3); L-cystine transport (5); glycine transport (9); isoleucine transport (2); L-leucine transport (7); proline transport (7); threonine transport (1); valine transport (1); alanine transport (9); serine transport (5); L-cysteine transport (3)
Aspect: biological process
Evidence codes: IBA biological aspect of ancestor; IEA electronic annotation; ISS sequence or structural similarity

Genes annotated directly (4):
- SLC38A2 (solute carrier family 38 member 2): involved in, ISS
- SLC43A2 (solute carrier family 43 member 2): involved in, IBA
- SLC6A19 (solute carrier family 6 member 19): involved in, IBA
- SLC7A5 (solute carrier family 7 member 5): involved in, IBA; IEA

Genes annotated directly: involved in, IEA (11):
- SLC7A10 (solute carrier family 7 member 10)
- SLC1A3 (solute carrier family 1 member 3)
- SLC6A15 (solute carrier family 6 member 15)
- SLC6A18 (solute carrier family 6 member 18)
- SLC7A6 (solute carrier family 7 member 6)
- SLC1A7 (solute carrier family 1 member 7)
- SLC25A12 (solute carrier family 25 member 12)
- LOC428322 (excitatory amino acid transporter 5-like)
- SLC1A2 (solute carrier family 1 member 2)
- SLC38A4 (solute carrier family 38 member 4)
- SLC7A9 (solute carrier family 7 member 9)

Further genes annotated to more specific terms (21):
SLC38A6 SLC32A1 LOC100859837 SLC25A38 SLC7A11 SLC38A1 MFSD12 SLC7A4 SFXN3 SLC3A1 LLGL2 SLC1A4 SLC6A20 SLC36A4 SLC6A9 CTNS SLC6A17 SLC6A6 SLC6A14 SLC1A1 SFXN2
